Transcription factor: ZNF853 (zinc finger protein 853)
Species: Homo sapiens
Database: ChEA3 tissue library, lymphatic
Content: genes co-expressed with the factor in samples of this tissue

Co-expressed genes (300):
CCDC42, SOX11, DYNLL2, RP11-471L13.3, ATL1, SART1, RP3-347M6.1, PPP1R17, GTF2IP4, RPL7P1, AUTS2, RP11-756G12.1, YTHDC1, RPL7P9, RP11-305B6.1, RP11-318A15.7, SEPTIN7P3, RP1-241P17.4, ZNF804A, HMGN1P37, EIF4HP1, TRIM74, FTH1P2, CCDC191, RP11-1029F8.1,
RPL12P16, ABCD1P4, OR52B3P, RP11-876N24.1, C22orf46P, DNMT3A, RP11-64B16.2, RPL39P5, EIF1P3, RPL22, HNRNPA1L3, TAF15, RBM8B, PTPRJ, TPT1P12, CTD-2410N18.5, HRK, PHF14, RPL18AP3, MTATP6P1, RPL21P129, SUMO2P7, RP13-395E19.4, SDHAP3, GDF11,
AC079776.4, RP11-461G12.2, HNRNPA0, VTI1BP1, SAP30BP, GRIK3, PLEKHG4B, RP11-113D6.3, RUFY1, UPF3A, RPS10-NUDT3, ADD1, ATXN1L, RP4-613B23.5, PDCD4, DAP3P2, TUNAR, MAGEE1, AC090498.1, FAM3C2P, XXBAC-BPG181M17.5, TMX4, KCNA5, PRR36, WDR82,
MYO1E, RP11-181C21.4, HNRNPDL, SMARCE1, MS4A8, RP11-111F16.2, RPL14P1, SEPTIN9, EEF1GP1, RPL22P18, PRKCB, HNRNPA1P13, AC009963.5, IKBKGP1, FABP5P1, LL22NC03-22A12.9, MFHAS1, FAM81A, ITM2C, EFCAB14P1, AC006449.1, AC006449.2, FUNDC2P2, ABCA6, RP11-710M11.1,
AC068134.10, FAM177B, DHFR2, ANXA6, RP11-134F2.7, RP11-613F7.1, NPM1P27, KMT5B, ERP29, GLYR1, RPL7P23, RPL12P26, WNT3, LYAR, PDCL3P4, CTSO, LTO1, KRTAP16-1, TMEM151B, STEEP1, RP11-475I24.1, SMIM14, NSA2, PNRC2, PCMTD1P7,
SUMO2P3, SUMO2P4, OR7E46P, OR4C2P, HNRNPA1P28, LBH, ANP32A, TOP1MT, HNRNPM, RP11-570P14.1, SEC62, RPL27, MORF4L1, PJA1, DUSP22, UIMC1, HNRNPUL2, TBC1D9, DRAP1, HNRNPA1P9, RILPL2, ALOX15P2, FNDC8, HNRNPA1P67, AC092106.2,
CHMP7, SFPQ, FMR1, UBXN1, NBPF25P, ZBTB22, FOXO4, USP7, DTNBP1, CCDC112, AC007563.4, ZNF395, RP11-175E9.2, EEF1A1P36, CFAP126, EIF4A1P3, KLHDC8A, HAUS6P3, DYNC1I2, THAP12, HNRNPH1, ZSCAN29, FCGBP, ARL4AP2, CD79B,
KLRK1, CDCA7L, PRPF3, GAPT, MKRN1, DDX42, RTL6, RGS7, IL24, CDK11B, NPM1P28, MTCO3P12, C19orf84, ZNF263, SNRPEP6, C11orf58, MT-ND1, GOLGA6L5P, PPP1R16B, GPRASP1, ZC3H18, FZD7, NRBF2P2, PHF2, DRC5,
ATP6V1G2, PDCD7, RNGTT, GALNT8, NASP, URI1, ZBTB1, PTMAP1, ARMCX6, SCAMP5, GNRHR2P1, CHRNA6, ZNF836, FABP7P1, KLHL36, SET, AC007318.5, DNAJC14, CSGALNACT1, RP11-259G18.2, FAM131B, METRNL, MTND6P22, RAB11B, HNRNPA3,
RRP15, LSM14B, RPL26P31, TMEM150C, ZNF711, RP11-270C12.3, DHX38, HNRNPA1P43, RP11-356M20.2, XPO6P1, MEX3C, HNRNPA2B1, NAGK, HNRNPA1P20, TUBB2B, AC097721.1, MT-CO1, AC136616.2, SEC63P2, DDX27, ATG4C, SMARCB1, SAP18, ZNF397, OSBPL11,
IPO7P2, ING1, MPHOSPH8, GNB1, DYNC2I1, ZMAT2, CETN3, MAJIN, MT-CYB, RPL12P41, RHEBP1, RP3-477M7.5, CACNA2D2, HNRNPH3, MEX3B, HSDL1, ZNF251, CARD11, PHEX, KB-1247B1.1, FAM133B, SUMO2P1, RP11-536C10.1, PPIAP22, TRIM44,
ATRX, AC104057.1, HNRNPA3P1, LINC00266-2P, RPSAP22, ADM2, SNRPCP3, THUMPD1, CDC42BPG, RNF220, FCMR, RP11-553P9.1, TSTD2, PRDX2P2, NBPF13P, RDH14, DDHD2, RP11-60C6.3, TRIM60P18, PCNP, KHDRBS1, ZBTB40, MAP2K5, SPTLC1P4, MAGED4B
